microRNA set: NUDT15
Species: Homo sapiens
Database: miEAA, miRTarBase mature

microRNAs (3):
- hsa-let-7e-5p
- hsa-miR-192-5p
- hsa-miR-215-5p
